UC-K12-11 iModulon
Escherichia coli K-12 MG1655, iModulonDB, dataset modulome

Function: Unknown
Category: Unknown
Method: independent component analysis of an RNA expression compendium
Expression variance explained: 0.16%

Member genes:
- araD (b0061): L-ribulose-5-phosphate 4-epimerase AraD [Carbohydrate transport and metabolism]
- araB (b0063): ribulokinase [Nucleotide transport and metabolism]
- frsA (b0239): fermentation-respiration switch protein [Function unknown]
- proB (b0242): glutamate 5-kinase [Nucleotide transport and metabolism]
- proA (b0243): glutamate-5-semialdehyde dehydrogenase [Amino acid transport and metabolism]
- ykfB (b0250): CP4-6 prophage; protein YkfB
- lacZ (b0344): beta-galactosidase [Carbohydrate transport and metabolism]
- mhpC (b0349): 2-hydroxy-6-ketonona-2,4-dienedioate hydrolase [Function unknown]
- mhpD (b0350): 2-hydroxypentadienoate hydratase [Secondary metabolites biosynthesis, transport, and catabolism]
- mhpF (b0351): acetaldehyde dehydrogenase (acylating) [Secondary metabolites biosynthesis, transport, and catabolism]
- mhpE (b0352): 4-hydroxy-2-oxovalerate aldolase [Amino acid transport and metabolism]
- mhpT (b0353): 3-hydroxyphenylpropionate/3-hydroxycinnamate:H(+) symporter [Inorganic ion transport and metabolism]
- galM (b0756): galactose-1-epimerase [Carbohydrate transport and metabolism]
- yeiP (b2171): elongation factor P family protein [Translation, ribosomal structure and biogenesis]
- yffS (b2450): CPZ-55 prophage; uncharacterized protein YffS
- elbB (b3209): low activity glyoxalase ElbB [Secondary metabolites biosynthesis, transport, and catabolism]
- cbrB (b3716): putative inner membrane protein
- insN (b4587): CP4-6 prophage; IS911A regulator fragment [Translation, ribosomal structure and biogenesis]
